Gene list: Lichen sclerosis
Species: Homo sapiens
Database: Enrichr library Rare Diseases GeneRIF Gene Lists
Set type: genes associated with a disease
Resource: https://www.ncbi.nlm.nih.gov/gene/about-generif

Genes (14):
- COL17A1 (collagen type XVII alpha 1 chain)
- CDKN2A (cyclin dependent kinase inhibitor 2A)
- MIR155 (microRNA 155)
- TRPM8 (transient receptor potential cation channel subfamily M member 8)
- TP53 (tumor protein p53)
- MX1 (MX dynamin like GTPase 1)
- DST (dystonin)
- CD274 (CD274 molecule)
- STMN1 (stathmin 1)
- GZMB (granzyme B)
- HMBS (hydroxymethylbilane synthase)
- CDKN1B (cyclin dependent kinase inhibitor 1B)
- FOXO3 (forkhead box O3)
- IRF6 (interferon regulatory factor 6)
